Organism: Arabidopsis thaliana
Source: UniBind robust binding sites (part 2 of 2)
Method: ChIP-seq peaks with a well-placed motif match, within 1000 bases of a transcription start site

Genes with a site, most supported first, continued:
PRP40C, AT3G19850, AT3G19970, AT3G03935, PUM5, EHD1, AT3G20300, CPK9, GRP5, AT3G20510, UBP14, AT3G20640, AT3G20710, AT3G20720, AT3G20820, NEK5, AGP40, 4CL5, GLTP3, AT3G04125, AT3G21465, DXPS1, UGT84A2, AT3G21600, AT3G04145,
AT3G21690, SGP2, AT3G21710, HYR1, UGT71B6, AT3G22100, AT3G04245, AT3G22160, IQD5, TIC, WNK2, AT3G22550, AT3G22565, AT3G22750, CLL1, HSFA6B, MIR167a, APS1, AT3G22910, AT3G22970, IAA2, AT3G04375, AT3G23080, RLP37, ETR2,
LCR42, AT3G23170, MYB15, AT3G23480, CYN, AT3G23530, RTFL13, DVL21, HGL1, AT3G23690, AT3G04595, GAE6, AT3G23860, AT3G23870, TOPII, BAM1, AT3G23930, GATA1, AT3G04625, FMA, AT3G24420, AT3G24460, AT3G24480, AT3G04745, PERK1,
TRM34, AT3G24670, AT3G24760, CLE41, AT3G24880, VAMP728, RLP42, RIN4, AT3G25290, AT3G25400, GLYR1, LAG1, AT3G04915, NIK2, AAPT2, AT3G25590, AT3G25597, AT3G25600, AT3G25610, IDL1, CHUP1, EDF3, AOC1, AOC3, AT3G25790,
AT3G25805, AT3G25870, HMT-1, AT3G25930, AT3G25940, AT3G05005, CYP71B23, CYP71B4, CYP71B34, AT3G26440, AT3G26512, AT3G05045, PHT2;1, AT3G26700, ICE1, AT3G26750, AT3G26760, TCP20, AT3G27030, AT3G27050, TOM20-3, UKL2, AT3G27200, AT3G27210, AT3G27270,
AT3G27330, AT3G27340, AT3G27350, AT3G27355, AT3G27390, AT3G27540, ATN1, MYB118, KLCR2, UMAMIT46, UMAMIT47, UMAMIT45, AT3G28140, AT3G28193, AT3G28420, AT3G28690, AT3G28850, PRE5, MIF2, AT3G28940, AT3G29034, NAC3, AT3G05705, AT3G29240, SDR4,
AFP3, AT3G29760, MES11, AT3G30380, AT3G42570, AT3G43110, AT3G06565, AT3G43430, AAO2, AT3G43960, AT3G44210, CAF1a, NIT1, NIT3, NAC061, AT3G44620, AT3G44630, ADT4, AT3G44820, AT3G44830, scpl48, AT3G45093, SETH2, AT3G07045, AT3G07075,
AT3G45210, AT3G45673, PHOT1, ADF2, AT3G46070, ZAT7, PAP19, AT3G07325, MYB48, AT3G46280, HERK1, AT3G07395, AT3G46320, PUB13, ACT12, AT3G07435, AT3G46540, AT3G46585, TRFL1, AT3G46600, AT3G46610, AT3G07505, MIR5651, RDUF1, RABA2c,
AT3G07555, AT3G46845, AT3G46850, AT3G46920, AT3G46930, PHS2, AT3G47080, AT3G47160, AT3G07655, AT3G07665, AT3G47210, AT3G47250, ASN1, AT3G47341, AT3G47380, CDF3, TCP14, SRO4, AT3G47800, AT3G07845, AT3G48060, RR5, AT3G48200, MIR861, CYP71A22,
CYP71A21, AT3G48460, AT3G48570, XTH11, IDN2, CXE12, DCF, SPT1, PHT3;2, AT3G49070, AT3G49210, AT3G49220, iqd21, LSU3, ATG13, AT3G49730, AT3G49744, PSK4, AT3G49790, AT3G49810, AT3G49820, AT3G08085, AT3G49900, AT3G49970, AT3G50020,
MYB77, AT3G50140, AT3G50160, AT3G50170, AT3G50200, AT3G50270, AT3G08105, AT3G08110, AT3G50320, AT3G50350, CEN2, AT3G50400, AT3G08115, HR4, CRK, AT3G08125, AT3G08130, MIR8167c, CML41, AT3G50780, AT3G08165, PSBO2, AT3G50825, COR413-PM2, AT3G50840,
HB28, AT3G50910, RHD4, FER, LTP12, WNK5, AT3G51720, AT3G51730, AT3G51750, ACX4, HSFA7A, AT3G51950, AT3G52060, AT3G52070, PHF1, AT3G52285, IQD3, AT3G52330, SPP2, FLA15, SYP122, AT3G52460, AT3G52470, AT3G08250, AT3G52480,
AT3G08260, AT3G52500, OFP6, OFP18, AT3G08280, ACA1, AT3G08290, AT3G52742, AT3G52748, AT3G52800, BGAL2, VSR1, MDAR1, GRF4, AT3G52920, FBA8, PAL2, CYP71B5, AT3G53380, AT3G53390, AT3G08350, NAKR3, AT3G53550, AT3G08360, AT3G53600,
RAB8, AT3G53611, PPa4, GCP4, AT3G53770, Fes1B, AT3G53810, SIGC, AT3G53960, AT3G54000, AT3G54100, PUMP1, AT3G54390, AT3G54400, EP3, AT3G08390, AT3G08395, AT3G54440, AT3G54680, AMP1, AT3G54730, BME3, AT3G08430, AT3G54830, ATVPS33,
MRH2, AT3G54925, ABCG19, AT3G55140, AT3G08455, AT3G08465, HEXO1, TPI, PBL1, AT3G55470, AGF2, AT3G55570, P5CS2, WLIM2b, AT3G55840, U5.1b, SUE4, AT3G55960, SZF1, AT3G56050, MRLK, AT3G56130, ALPHA-SNAP2, AT3G56200, AT3G56210,
AT3G56230, AT3G56260, AT3G56290, AT3G56300, AT3G56350, AT3G56360, AT3G56370, WRKY70, HIT3, AT3G56590, UMAMIT10, FAR6, SIB1, AT3G56760, AT3G08725, AT3G56810, AT3G08745, AT3G08755, AT3G56880, AT3G08765, AT3G56930, AT3G08815, AT3G08825, ARR9, AT3G57120,
BOP1, SDP1-LIKE, AGL16, AT3G57320, ACA11, AT3G57370, AT3G57380, AT3G57400, AT3G08925, AT3G57540, ADSS, AT3G57620, AT3G57630, NTT, AT3G57760, AT3G57780, AT3G57790, U2.3, AT3G57980, SINAT2, AT3G09095, BZIP61, AT3G58130, TTL4, AT3G58670,
MBF1B, GAUT15, AT3G58795, AT3G59080, AT3G59110, AT3G59210, AT3G59300, AT3G59580, IQD13, OASC, AT3G59765, MIR827, AT3G59890, ARGOS, AT3G09255, AT3G59910, AT3G59940, BGLU16, DL1E, AT3G60200, AT3G60340, AT3G60380, AT3G09395, AT3G60450, AT3G60520,
AT3G09425, AT3G09435, AT3G09445, CYCP3;2, VAP27-1, HAM2, AT3G60690, TTN1, AT3G60750, AT3G60980, AT3G61160, LCR53, AT3G61180, AT3G61310, AT3G61320, AT3G61410, PIP1A, CYSC1, BRH1, AT3G61560, SLD1, POB1, AT3G61610, AT3G09675, AT3G09685,
AGP20, AT3G61790, AT3G61800, HB-12, MIR166b, AT3G61898, AT3G61962, NGA2, AT3G62010, AT3G62040, AT3G62050, AT3G62060, PIL2, AT3G62110, AT3G62120, LCD, ABCB21, DUF7, AT3G62380, TBL6, AT3G62400, BZIP53, AT3G09775, AT3G62540, AT3G62550,
AT3G09815, AT3G62590, AT3G62620, AT3G62630, AT3G62650, ABCC14, AT3G62860, AT3G62940, AT3G62990, EDL3, AT3G63070, IPT3, TKL, AT3G63210, AT3G09945, AT3G63240, ATMRK1, AT3G63380, AT3G63445, AT3G63450, AT3G63460, scpl40, TTA2, AT3G63510, AT4G03525,
AT4G00200, CRCK2, RHB1A, RLK4, ATI2, CYP86A2, PIP1;4, CCT, ATMYC1, DGD2, NAD-ME2, KEA2, FRI, AT4G00870, AT4G00872, AT4G00880, ECA2, AT4G00905, AT4G00940, MEE47, TROL, GT72B1, TBL26, AT4G03855, WRKY22,
AT4G01330, AT4G01335, AT4G01350, MPK4, AT4G01460, NTM1, EXPA17, AT4G01671, MYB55, WRKY47, AT4G01895, GPAT3, AT4G01960, AT4G02005, STP7, AT4G02055, PRL, AT4G02100, GATL6, AT4G04115, MLO1, BZO2H1, AT4G02660, IDD12, AT4G04235,
AT4G02820, AT4G02920, AT4G02940, AT4G03030, MIR826a, AT4G03040, MIR826b, AT4G04385, AT4G03113, AT4G03140, SRF3, AT4G04625, AT4G03460, PFA-DSP4, MEE51, AT4G04077, PUX4, AT4G04340, CRK36, APR1, CPK21, AT4G04995, SFR6, AT4G04960, NDB2,
AT4G05070, AT4G05071, FUR1, AT4G05380, AT4G05590, CSLC12, AT4G07995, AT4G08039, ACS11, KNAT1, CRY1, EXO, FBW2, AT4G09160, NDPK1, AT4G09500, AT4G09560, AT4G09890, MES12, AT4G09920, AT4G09965, AT4G09970, AT4G10060, AT4G10080, SCRL20,
ATSPS4F, AT4G10630, AT4G10820, UGE5, AT4G05870, AT4G11355, RHA1B, CRK30, AT4G11521, GPX6, AT-HSFB2B, AT4G11800, AT4G11860, ARCK1, AT4G12000, AT4G05945, AT4G05950, AT4G12050, AHL1, AT4G12090, CYP706A4, AT4G05985, AT4G12370, AZI1, AT4G12543,
AT4G12545, AT4G12690, PSAL, AT4G06000, AT4G13100, CLE44, AT4G06005, EDA21, RTFL12, AT4G06090, AT4G06095, AT4G13500, AMT1;1, AT4G13540, AT4G13615, UNE16, AT4G13800, AT4G06145, AT4G13885, SBP2, AT4G14200, AT4G14230, AT4G14350, AT4G14360, AT4G14385,
AT4G14390, bHLH104, HCD1, AT4G14490, AT4G14500, AT4G06195, AT4G14548, AT4G06205, AT4G14620, APS3, AT4G14746, AT4G06280, NET1B, TCX2, AT4G14900, AT4G06285, AT4G14920, AT4G14930, AO1, TUA6, MAPR4, AT4G14990, AT4G15080, CCT2, BAM5,
ABCG43, AT4G06295, BBX30, UGT84A1, AT4G15545, IAGLU, CLA1, MO1, AT4G15765, VAMP724, AT4G15790, RALFL33, AT4G06335, ESD4, SWEET17, AT4G15980, AT4G16140, PHYD, AT4G06390, AT4G16380, AT4G06395, AT4G16400, AT4G16430, AT4G16447, AT4G16500,
RGF6, AT4G06400, UMAMIT8, U1.11p, AT4G16670, AT4G16680, TPS03, AT4G16748, AT4G16750, ACX1, HB-2, AT4G16790, PLA-I{beta]2, RPP5, AT4G16970, AT4G16980, AT4G16983, RLM3, AT4G17070, CT-BMY, AT4G17098, AT4G17243, AT4G17245, AT4G17250, AT4G17565,
GATA26, AT4G17612, CBL1, CKB2, AT4G17680, AT4G17690, KAN3, AT4G17720, SYP23, TPS5, MIR160b, AT4G17790, AT4G17800, AT4G17940, AT4G17950, AT4G17960, NAC071, IP5PII, APRR2, ABCB9, AT4G18110, AT4G18180, PUP7, PUP10, AT4G18250,
AT4G18280, GOX3, DEG5, AT4G18380, AT4G18395, LSH9, RLP51, MYB98, AT4G06850, OFP5, HSF A4A, BEH3, AT4G06855, AT4G18900, AT4G18930, AT4G18950, AT4G06860, AT4G18970, AT4G18975, EDR2, AT4G19110, AT4G19160, NCED4, AT4G19200, AT4G19390,
MIR168a, AT4G06880, AT4G06885, AT4G19420, AT4G06890, AT4G19430, AT4G06895, AT4G19440, AT4G19500, AT4G19510, AT4G19520, AT4G19620, AT4G06910, MIR4240, AT4G06920, AT4G19720, AT4G19830, PP2-A1, AT4G19860, AT4G06935, KUP9, PTAC9, AAH, TSF, GA2OX8,
AT4G06995, AT4G21310, HSA32, AT4G07015, AT4G21500, FBS2, AT4G21515, SPHK2, AT4G07020, VAL3, AT4G21745, ATML1, TOM1, MSRB9, AT4G21903, AT4G21920, AT4G21930, AT4G21970, APG8A, AT4G22000, AT4G22120, AT4G22170, KT2/3, LPPbeta, AT4G22560,
APT3, TPPG, MYB85, CYP706A1, AT4G22730, ACR7, LDOX, PGR5-LIKE A, AT4G22960, AT4G23030, AT4G23040, AT4G23050, AT4G07110, CRK10, CRK11, AT4G23205, CRK12, EMB1290, CRK21, CRK22, AT4G07115, AT4G23390, PIP1;5, AT4G07130, AT4G23530,
AT4G07135, SGT1A, AT4G23620, BTI1, PPT1, CHX17, AT4G07170, AT4G07175, AT4G23730, AT4G23870, CSLG3, NLP7, TRE1, AT4G07215, AT4G07220, AT4G07225, AT4G24060, ALL1, AT4G24100, AT4G24110, GRF8, AT4G24200, ACBP3, AT4G24231, AFB4,
CIPK8, PGI1, HB22, NBR1, FC2, AT4G24760, AT4G24790, AT4G07285, AT4G24920, HVA22D, AT4G24970, TPD1, AT4G25030, AT4G25090, MC2, SRS2, AT4G07345, AT4G25160, AT4G25170, AT4G25280, SAP10, AT4G25390, AT4G07375, AT4G25410, GA20OX1,
AT4G25433, CBF2, AT4G07385, AT4G07395, DREB1A, CBF1, LAF1, AT4G25620, AT4G25670, AT4G25680, AT4G25690, BETA-OHASE 1, ABCG4, GDU2, AT4G25830, AT4G25845, AT4G07465, AT4G25870, VATG3, PEP, RPS2, AT4G26130, AT4G26288, AT4G26290, WIP1,
AT4G26490, CBL3, WRKY20, AT4G26650, PPX1, AT4G26730, VTC2, MAPKKK16, AT4G26940, AT4G26950, AT4G27020, FADA, AT4G27240, AT4G27250, AT4G27270, AT4G27280, AT4G27290, AT4G27300, AT4G07805, AT4G27415, PORB, AT4G27480, RRP41L, ENODL2, AT4G27530,
AT4G27657, AT4G27720, AT4G27740, AT4G27745, AT4G07905, BGLU9, AT4G27870, AT4G27900, MTM1, AT4G07925, CRF4, SLAH2, AT4G27980, AT4G28030, UMAMIT33, AT4G28140, AT4G08015, AT4G28180, ULT1, AT4G28230, AT4G28240, AT4G28260, RMA2, AT4G28340, AT4G28350,
AAC3, A7, AT4G28400, HAE, CKL6, ABCB23, IAA11, GrxC5, TRM20, AT4G28790, AT4G28800, AT4G29090, AT4G29110, AT4G08055, HXK1, AT4G08065, NAC075, AT4G29310, PFN2, AT4G08205, AT4G29700, AT4G29780, MTO2, AT4G08255, ACA10,
PRHA, AT4G29950, LCR61, HMA3, AT4G30130, VEL1, AT4G30240, XTH24, XTH19, AT4G30350, AT4G30370, AT4G30390, AT4G30400, AT4G30470, AT4G30490, AT4G30500, ATG18B, AT4G30600, BRS1, QWRF8, AT4G30740, AT4G08385, LRL2, AT4G30993, AT4G31000,
AT4G31140, AT4G31240, AT4G31248, AT4G31450, CYP83B1, WRKY11, HCF153, CSLC5, TAFII15, WIN2, MGD1, ENP, AT4G32030, AT4G32060, AT4G32140, AT4G08665, AT4G32272, AT4G32440, YUC1, LUG, AT4G32610, PERK14, AT4G32800, AT4G32870, AT4G32930,
GAMMA-VPE, CBL10, GLDP1, ZIP9, SQD1, AT4G33040, EDA39, AT4G33130, AT4G33140, AT4G33150, AT4G33170, AT4G33180, SLOMO, PME44, AT4G08785, ADR1-L1, AT4G33310, AT4G33420, AT4G33467, AT4G33565, AT4G33660, AT4G33666, AT4G08815, AT4G33770, AT4G33920,
OST1, AT4G33960, AT4G33980, AT4G08865, EMB2758, ABF3, CCoAOMT1, UGT73B2, AT4G34139, UGT73B1, AT4G34140, EDA9, AT4G08955, AT4G34220, AT4G34310, HDR, AT4G34360, AT4G34380, XLG2, AT4G34555, BLH6, AT4G34630, SQS1, GATA3, ADC2,
AT4G09015, ASE2, AT4G34750, AT4G09055, AT4G34800, AT4G34810, A/N-InvB, ROC5, AT4G34930, AT4G34950, SLP2, bZIP19, HIPP25, AT4G09065, CAT2, AT4G09075, AT4G09085, PIP3, AT4G35110, AT4G35120, AT4G09115, BSK1, AT4G35240, HCF244, DAZ2,
GLUR2, AT4G09145, TMT2, CPK5, AT4G35320, AT4G35335, NTRB, AT4G09155, AT4G35510, WOX13, AT4G09175, AT4G09185, AT4G09195, DAW1, RKD5, AT4G09225, PSAT, SERAT3;2, IDH-III, AT4G35750, LTO1, SEN1, STY17, FBS4, AT4G36000,
CSDP1, AT4G36032, ARO3, J11, AT4G36052, SAUR9, NAC076, GATA7, AT4G09275, STY2, BGAL3, AT4G09295, AT4G09305, ROT3, MPK14, AT4G09315, AT4G09325, LCB1, AT4G36520, AT4G36530, BEE2, AT4G36550, AT4G36580, AT4G36610, PMT6,
AT4G36750, AT4G36770, AT4G36808, BLH2, IRX14, AT4G09395, RAP2.10, AP2, AT4G36945, AT4G36970, HSF4, AT4G37100, AT4G37110, SMP2, AT4G37170, AT4G37175, AT4G37180, AT4G37235, AT4G37240, AT4G09495, AT4G37280, AT4G37290, AT4G37295, CYP81H1, CYP81D4,
AT4G37435, AT4G37440, KAI2, AT4G37480, AT4G37530, AT4G37560, HLS1, NPY5, BT5, ACA2, SHR, AT4G09555, NAGS2, HHP4, AT4G09655, SQE3, AT4G09665, HAT22, PCK1, AT4G38060, AT4G38062, sks9, AT4G09705, STY46, AT4G38520,
PIS2, FP6, AT4G09725, AT4G38670, AT4G38700, ROC1, AT4G09755, AT4G38820, AT4G38825, CRK26, AT4G38840, SAUR15, AT4G09765, AT4G38900, FBA2, EDS5, AT4G39040, AT4G39060, BZS1, SHL1, AT4G39170, AT4G39190, CAD9, CESA2, AT4G39360,
AT4G09855, AT4G39530, SK2, AT4G39550, AT4G39630, PnsL4, AT4G39780, MIR5658, AT4G39840, AT4G39838, AT4G39925, AT4G39930, AKN2, AT4G39955, AT4G39970, DHS1, AT4G40030, AT4G40063, AT4G40080, FRB1, AT5G00735, AT5G00740, AT5G01170, AT5G01200, AT5G01210,
AT5G00745, LAX1, mSFC1, AT5G01380, AIRP2, AT5G01542, FER1, AT5G00785, AT5G01710, AT5G01732, AT5G01750, CIPK15, AT5G00795, AT5G00800, SAUR21, AT5G00805, AT5G01880, AT5G01881, AT5G01970, AT5G01980, AT5G01990, AT5G02000, RPL, AT5G02180, PCS1,
FHL, AT5G02220, AT5G02240, MT2B, AT5G02385, PLL2, ALG10, AT5G02435, AT5G02440, AT5G02460, AT5G00855, DPA, AT5G02540, AT5G02580, AT5G02615, ANK1, AT5G00875, AT5G02760, MOS11, GSTL1, AT5G02940, AT5G02950, AT5G02960, AT5G02970, AT5G00900,
AT5G03030, AT5G03110, JKD, AT5G00905, CPUORF47, AT5G03204, DIP2, UBQ3, AT5G03250, AT5G03310, AT5G00910, AT5G03320, AT5G03330, AT5G03350, AT5G03355, AT5G03380, AT5G03390, ATB' ALPHA, RAB8C, RABC2A, EXO70A1, AT5G03545, NCS1, AT5G03610, ATMDAR2,
PTL, FBA4, AT5G03700, CTR1, ATCSLA09, HB51, AT5G03820, AT5G03830, AT5G03995, GYRB2, GLU1, BHLH101, MC9, SYTC, AT5G04310, AT5G04320, ZAT6, AT5G04390, SIM, AT5G04475, AT5G04480, VTE5, AT5G04520, SIR, AT5G04730,
ACR12, AT5G04750, AT5G04760, AT5G04980, TOC34, AT5G05010, AT5G05050, AT5G05085, AT5G05100, AT5G05140, AT5G05330, PYL5, AT5G05598, AT5G05600, CPD, ASA1, AT5G05790, AT5G05795, PIRL1, UGT76C2, UGT76C1, GC1, AT5G05965, GPAT7, AT5G06270,
LOG7, AT5G01255, NHL3, AT5G06400, AT5G06440, AT5G06560, AT5G06660, HAT14, AT5G06800, AT5G06830, TGA10, PGIP1, AT5G06865, PGIP2, AT5G06890, AT5G01275, AT5G07020, AT5G07090, BAG3, AT5G01375, AT5G07230, IQD24, AT5G01385, ML4, BON2,
AT5G07310, AT5G07322, AT5G07360, IPK2a, GDH2, AT5G07620, AT5G07630, AT5G07670, NAC080, MYB29, AT5G07740, AT5G07760, AT5G07770, AT5G07790, AT5G07820, GUS2, DGK1, AT5G08075, SYP132, BIM1, SOB5, EMB1873, MIR834, AT5G08230, AGAL2,
AGAL1, AT5G08391, AT5G08520, AT5G08570, AT5G01605, DIC3, AT5G09480, AT5G09630, SCPL19, AT5G09850, THO1, CESA5, CYP78A7, PROPEP4, PROPEP5, TGA4, AT5G10150, MIPS3, AT5G10210, AT5G10310, AGP4, RBK1, GTE2, AT5G10570, AT5G10620,
AT5G10625, AT5G01805, AT5G10650, AT5G01825, HK5, AT5G10740, AT5G10745, AT5G10770, AT5G10780, CBSX3, CIPK5, AT5G10965, KNAT4, SYTD, SPS2F, AT5G11230, AT5G11250, AT5G11325, AT5G11420, AT5G11550, AT5G11650, NADP-ME2, AT5G11680, AT5G11720, AT5G01885,
KEA6, AT5G11810, AT5G11850, AT5G11900, AT5G11970, AT5G12010, CYS1, MED19A, LRP1, AT5G12340, FIS1B, AT5G12400, MYB46, AT5G12900, G6PD2, AT5G01955, AT5G13140, NAC083, AT5G01975, GILP, AT5G13200, AT5G02045, JAZ10, CRN, IQD11,
SULTR4;1, SMT1, AT5G13720, ZIF1, AT5G13760, AT5G13770, AGL15, TBP1, EXO70C2, NAC084, AT5G02135, AT5G14035, AT5G02145, ROXY2, AT5G14080, AT5G14110, AT5G14120, MPL1, IMD1, AT5G14210, AT5G14330, AT5G14360, AT5G14390, AT5G14410, RGLG2,
AT5G14430, U2.17, U5.10, AT5G14540, MIR398b, AT5G14680, AT5G14690, AT5G14700, AT5G14710, AT5G14730, CA2, AO, AT5G14770, FDH, CNGC18, AT5G14880, AT5G14920, SAG101, AT5G15080, AT5G15120, AT5G02335, HB-3, BNQ2, HB30, AT5G02345,
AT5G15220, AT5G02375, AT5G02395, SPX4, AT5G15340, AT5G15420, MUB2, AT5G15640, CRLK2, AT5G15740, AT5G15745, AT5G02455, SEP1, COL1, AT5G15853, PCME, NIK1, AT5G16010, AT5G16030, AT5G16070, CXE17, AT5G16110, AT5G16200, AAE5, AT5G16375,
AT5G16410, AT5G16420, AT5G16430, IPP1, AT5G16460, AT5G16470, PFA-DSP5, AT5G02555, KAN, MYB43, AT5G16650, AT5G16730, TOZ, ITPK1, AT5G02595, SYP21, BPA1, ARFB1B, AT5G17070, AT5G17160, SDG40, AT5G02685, NAC086, AT5G17270, GAD,
AT5G17350, AT5G17360, RGL3, ASG1, AT5G17760, CAX7, CSA1, AT5G02805, AT5G17910, VDD, AT5G18005, AT5G02835, AT5G02855, SAUR19, AT5G02865, SAUR20, AT5G18030, AT5G18130, GDH1, AT5G18190, AT5G18200, AT5G18220, SIP1;2, AT5G18320, AT5G18340,
AT5G18470, AT5G18490, CHR17, AT5G18630, AT5G18650, BMY3, TLP11, AGP25, SPL7, NSH3, AT5G18910, AT5G18920, MPK16, AT5G19025, LUL3, AT5G19090, AT5G02945, AT5G02955, AT5G19110, AT5G19120, AILP1, AT5G19190, TSC10B, APL1, AT5G19230,
ARIA, AT5G03075, AT5G19340, AT5G19350, AT5G19420, AT5G19430, ASP2, AT5G03095, AT5G03105, AT5G19730, AT5G19740, TUA3, AT5G19970, GONST4, RPT6A, AT5G20030, AT5G20045, HBP5, SPX1, AT5G20190, TIP1, AT5G03155, AT5G03165, XIK, AT5G20500,
AT5G20600, AT5G20610, AT5G20700, AT5G03205, AT5G20790, AT5G20810, SUS1, AT5G20840, AT5G03295, AT5G21080, AT5G21090, AT5G21100, AT5G21105, AKINBETA1, AT5G21950, AT5G22070, AT5G22090, AT5G03385, AT5G22200, CAF1b, AT5G22270, AT5G22315, AT5G22390, AT5G03395, FAR1,
MIR8173, INV-E, AT5G22520, AT5G22780, AT5G03535, AT5G22850, AT5G22890, CHX9, AT5G22920, AT5G22930, F8H, VPS24.1, MAM1, AT5G23100, AT5G03575, SCPL34, AT5G03585, AT5G23280, AT5G23350, AT5G23480, CDPK9, PDR2, AT5G23650, AT5G03645, AT5G23850,
TUB8, CPSF100, AT5G23890, AT5G23950, AT5G24165, AT5G24215, AT5G24230, AT5G24320, AT5G03755, DMR6, AT5G24570, AT5G24575, AT5G03765, AT5G24580, AT5G03785, LSU2, AT5G24810, AT5G24820, MIR169b, CRY3, AT5G24990, AT5G25050, CIPK25, AT5G03915, CYP71B11,
AT5G25170, AT5G25210, AT5G03935, KNAT3, AT5G25230, AT5G03955, EBF2, AT5G25590, AT5G26160, AT5G04205, AT5G26220, AT5G04225, AT5G26280, MSS1, AT5G26731, TRM8, NHX1, SFP1, SFP2, CNI1, AT5G27550, AT5G27560, LACS7, AT5G27920, AT5G28010,
AT5G28040, AT5G28300, BZO2H3, AT5G04865, XGD1, AT5G33300, CUE1, AT5G35090, AT5G35460, HK2, CYP81D1, PP2C74, ACS, CAT3, NHL25, AT5G37010, AT5G05455, AT5G05475, AT5G37485, AT5G37490, AT5G37550, GSR 1, AT5G37610, AT5G37715, AT5G37790,
OXP1, AT5G05585, PMI15, AT5G38155, AT5G38160, AT5G38200, RBCS3B, RBCS2B, GRF3, AT5G38510, AT5G38520, TSBtype2, PERK8, AT5G05875, AT5G38990, AT5G39024, AT5G39030, PMAT1, AT5G39240, AHP3, EDL2, AT5G39580, HB23, PRE1, AT5G39890,
AT5G40270, CRK42, AT5G06035, U6acat, AT5G40400, AT5G40450, AT5G06065, AT5G40460, AT5G06075, AT5G40470, AT5G40540, AT5G40690, AT5G40720, PHB3, LHT1, UPM1, AT5G06085, AT5G06095, AT5G40910, AT5G40960, AT5G40970, RWP1, GDPD2, AT5G41110, AT5G41401,
BEL1, BTI3, AT5G41620, AT5G41780, AT5G06205, CIP1, AT5G41800, AT5G41810, RGTA2, AT5G06275, MIR166e, WNK8, AT5G42010, ABIL4, RPN12b, AT5G42050, AT5G42053, DL1, AT5G42092, BG_PPAP, AT5G42110, AT5G42146, ATS, AT5G42635, AT5G06365,
AOS, AT5G42720, U2AF35B, AT5G42825, AT5G42840, AT5G06405, PAH2, AT5G06415, AT5G42880, COR27, TRX3, UBC18, AT5G43020, AT5G43150, AT5G06475, ZF3, AT5G43180, AT5G43185, AT5G43190, SPL2, WRKY49, GDPD3, ETFBETA, AT5G06505, AT5G06515,
AT5G43440, AT5G43450, AT5G43455, AT5G43460, MIR166f, AT5G06525, AT5G43695, KCS20, APS4, AT5G43790, AGO10, CLH2, AT5G43870, YUC5, MYA2, AT5G43910, AT5G44005, AT5G44020, AT5G44065, RLT2, ALA2, TUB4, AT5G44345, AT5G44520, AT5G44530,
AT5G44566, AT5G44568, AT5G44569, AT5G44574, AT5G44575, AT5G44578, AT5G44580, GALS2, CHR4, NPR3, AT5G45280, AT5G45350, AT5G45410, maMYB, AT5G45430, AT5G45480, AT5G45490, AT5G45580, AT5G45630, CIPK20, SAG12, NUDT11, AT5G45950, AT5G46105, AT5G46140,
AT5G46170, DELTA-OAT, AT5G06795, AT5G46270, FLS2, KCO2, AT5G46520, NAC096, AT5G46710, AT5G46720, AT5G46770, AT5G46780, AT5G06880, MIR160c, AT5G46850, AT5G06885, AT5G46910, AT5G06925, AT5G06935, AT5G06945, CBL9, GATA27, AT5G47180, AT5G47190, RAB1A,
ERF2, AT5G47250, AT5G47260, AT5G47330, AT5G06985, HAT2, AT5G06995, PME5, AT5G47550, AT5G07025, AT5G47730, FRA1, CCR4, AT5G47860, ERF1-1, AT5G47890, PAT1, OBE2, SLY2, AT5G48200, ADG1, BIR1, sks3, DIR1, HINT3,
AT5G48790, AT5G48900, AT5G07295, HCT, MET1, AT5G49170, AT5G07355, RLP56, GATA16, bZIP1, ACLB-2, CP1, WRKY48, AT5G07395, AT5G49525, AT5G49530, AT5G49640, AT5G49645, XIP1, AT5G49690, AT5G49700, FRO6, FRO7, AT5G50000, AT5G50150,
AT5G07585, AT5G07595, QS, EXO70F1, AT5G07705, AT5G50860, FUM2, AT5G51030, SDHAF2, APC2, ERD1, AT5G51190, AT5G51260, SWI1, AT5G51585, AT5G51580, AT5G51670, AT5G07745, AT5G07825, PGM, AT5G51830, AGL71, AT5G51880, AT5G51920, AT5G51980,
AT5G52010, AT5G52050, AT5G07855, BAG1, AT5G07865, RUP1, LTI78, CYP715A1, AT5G52420, AT5G52450, BETA-OHASE 2, AT5G52580, AT5G52660, MAKR5, AT5G52890, MAKR6, AT5G53030, AT5G53045, AT5G53048, SPDS3, AT5G53140, AT5G07955, AT5G53220, AT5G53340, CLPX,
BOB1, AT5G53420, AT5G07995, AT5G53592, AT5G53740, AT5G53750, MLO11, AT5G53880, AT5G08065, AT5G54020, U5.11, MAMI, AT5G54130, AT5G08125, AT5G54240, MRE11, ATM2, AT5G54300, THE1, HL, BBX29, AT5G08205, PBP1, FQR1, AT5G08215,
CRLK1, AT5G54630, ATK3, AT5G54790, SGP1, AT5G54940, AT5G54950, PDC2, AT5G54970, MYB120, AT5G55040, AT5G55045, AT5G55050, AT5G55060, AT5G55070, SUMO3, AT5G55180, IAMT1, EDM2, GEX1, XYLT, AT5G55520, AT5G55530, AT5G55570, AT5G55580,
AT5G55690, AT5G55790, NOI, AT5G55860, AT5G08385, OLI2, OPT1, AT5G55960, AT5G55970, MYB80, AT5G56160, LLG1, AT5G56240, AT5G56260, AT5G08465, AT5G08475, ATCRT1, AT5G56452, AT5G56460, AT5G56520, AT5G08595, AT5G56555, AT5G08605, NAC099, PFK7,
NDL1, AT5G56790, AT5G08635, AT5G08645, AT5G08685, AT5G56975, AT5G56985, AT5G56980, AT5G57010, ckl12, AT5G57080, AT5G57100, AT5G57170, PSD2, AT5G57210, CYP81F2, AT5G57340, AT5G57480, AT5G57510, XTH13, XTH25, AT5G57580, BIO1, AT5G57610, AT5G08725,
CIPK21, AT5G57640, AT5G57650, AT5G57655, AT5G08735, COL5, AT5G57710, AT5G08775, AT5G57790, CER3, TIL, ROS3, PHOT2, AT5G58150, AT5G58160, WNK4, AT5G58375, AT5G58410, AT5G08845, ATL63, AT5G58620, AT5G58660, Mik, AT5G58900, CRCK1,
AT5G58950, AT5G59080, HAI1, AT5G08910, AT5G59450, AT5G59480, ZIP2, AT5G59540, AT5G59680, AT5G59700, AT5G59732, AT5G59770, AT5G59790, AT5G08940, ADF3, ADF4, AT5G59960, AT5G59990, TOE2, TMO6, LecRK-I.9, ALP, AT5G60400, MIR391, ARF4,
AT5G60460, AT5G60470, AT5G60580, AT5G60680, REV, AT5G08970, NRT2.4, NRT2.3, TCP5, AT5G61370, TOC1, MYB28, NAC100, ACHT5, AT5G09000, AT5G09005, AT5G61445, PXY, U2.7, AT5G61520, AT5G61530, AT5G61560, AT5G61570, AT5G61590, ERF104,
AT5G61630, PMSR1, Tudor2, APC1, AT5G61890, ML1, AT5G09035, AT5G61997, AT5G09040, AT5G09045, ARF2, HSFB2A, BFT, IQD23, AT5G62150, MIR399c, TRM25, ERL1, AT5G62280, AT5G62290, BAG7, CDF1, MYB96, ALDH12A1, UBC3,
AT5G62610, AT5G62620, TUB2, AT5G62760, AT5G62770, DXR, AT5G62890, AT5G62900, AT5G62910, HCA2, AT5G09095, AT5G09130, AT5G09125, EMB2759, AT5G63120, AT5G63130, AT5G63180, emb2746, CYP94B1, AT5G09165, AT5G63490, FP3, AT5G09170, AT5G63680, BGAL10,
AT5G63940, SAL2, AT5G64110, AT5G64120, AT5G64190, MC3, NPH3, SAC51, MGT9, AT5G64572, XYL4, C/VIF2, FAS2, AT5G64650, CMPG2, AT5G64710, AT5G64735, RGF9, AT5G09265, CLE21, DPE1, PROPEP3, ASN2, BST1, AT5G65130,
PLAT3, AT5G09305, TGA1, GCL1, AT5G65300, AT5G65305, AT5G09335, AT5G65340, AT5G65380, AGP7, HB25, AT5G65480, AT5G65530, AT5G65575, GTE7, WAVH2, AT5G09455, AT5G09465, XTH6, RLP57, AT5G09505, AT5G09515, PSK5, ACR1, AT5G65925,
AT5G09545, AT5G09555, MLO10, AT5G65980, MIR170, AT5G66070, ARO2, CPK28, NAC105, GATA5, AT5G09605, AT5G09615, DIM1B, AT5G66440, LPPepsilon2, AT5G66530, AT5G66535, AT5G66560, AT5G66580, DAR3, AT5G09665, AT5G66675, AT5G66720, AT5G09705, AT5G66770,
AT5G66800, AT5G09735, AT5G66817, AT5G09775, AT5G66820, MAPKKK5, AT5G66860, ASL1, SNRK2.3, sks17, AT5G66985, AT5G67000, HEC1, MAPKKK19, EPS1, AT5G67170, AT5G09825, AT5G09835, DEAR2, CYCD3;2, AT5G67265, AT5G67290, AT5G09855, MYBR1, AT5G09875,
AT5G67390, AT5G09895, RHS19, AT5G67411, NPY3, FH6, AT5G67550, ARLA1D, WIH1, AT5G67630

Transcription factor: KAN1 (Homeodomain-like superfamily protein)
